GO term: sphingosine metabolic process
Species: Mus musculus
Database: Gene Ontology annotations
Description: The chemical reactions and pathways involving sphingosine (sphing-4-enine), trans-D-erytho-2-amino-octadec-4-ene-1,3-diol, a long chain amino diol sphingoid base that occurs in most sphingolipids in animal tissues.
Identifier: GO:0006670
Synonyms: (4E)-sphing-4-enine metabolic process; (4E)-sphing-4-enine metabolism; sphing-4-enine metabolic process; sphing-4-enine metabolism; sphingosine metabolism
Parent terms: is a diol metabolic process; is a sphingoid metabolic process
Child terms with annotated genes: sphingosine biosynthetic process (16)
Aspect: biological process
Evidence codes: IBA biological aspect of ancestor; IDA direct assay; IEA electronic annotation; IMP mutant phenotype; ISO sequence orthology; ISS sequence or structural similarity; TAS traceable author statement

Genes annotated directly (9):
- Sphk1 (sphingosine kinase 1): involved in, ISS; IEA; ISO
- Plpp2 (phospholipid phosphatase 2): involved in, ISS; IEA; ISO
- Plpp3 (phospholipid phosphatase 3): involved in, ISS; IEA; ISO
- Sphk2 (sphingosine kinase 2): acts upstream of or within, IMP (occurs in metanephros) PMID:16093248 | involved in, IMP PMID:17346996
- Sgpp1 (sphingosine-1-phosphate phosphatase 1): acts upstream of or within, IDA PMID:11756451 | involved in, IBA
- Plpp1 (phospholipid phosphatase 1): acts upstream of or within, TAS PMID:10425403 | involved in, IDA PMID:10359651; ISO; IEA
- Sgpp2 (sphingosine-1-phosphate phosphatase 2): involved in, IBA; IEA; ISO
- Asah2 (N-acylsphingosine amidohydrolase 2): involved in, ISS; ISO
- Naaa (N-acylethanolamine acid amidase): involved in, ISS; ISO

Further genes annotated to more specific terms (13):
Abca2, Acer1, Acer2, Acer3, Agk, Asah1, Gba1, Gm6993, Sptlc1, Sptlc2, Sptlc3, Sptssa, Sptssb
